Organism: Homo sapiens
Source: Harmonizome dataset HMDB Metabolites of Enzymes
Set type: metabolite
Association: protein-metabolite associations by manual literature curation
Measurement: association by literature curation

Genes (39):
B3GALT5 B3GNT5 CD1A CD1B CD1C CD1D CD1E CPTP GBA2 GBGT1 GLTP GLTPD2 GM2A GPAA1 LBP NPC2 PIGA PIGB PIGC PIGF PIGG PIGH PIGK PIGL PIGM
PIGN PIGO PIGP PIGQ PIGS PIGT PIGU PIGV PIGW PIGX PIGY PIGZ PLEKHA8 PLEKHA8P1

Gene list: Ganglioside GT2 (d18:1/22:0)
Link: http://www.hmdb.ca/metabolites/HMDB12044
